Organism: Sus scrofa
Source: Gene Ontology annotations
Aspect: biological process
Evidence codes: IEA electronic annotation

Genes annotated directly (1):
- SIX4 (SIX homeobox 4): involved in, IEA

GO term: myotome development
The progression of the myotome over time, from its formation to the mature structure. The myotome is the portion of the somite that will give rise to muscle.
Identifier: GO:0061055
Parent terms: is a animal gross anatomical part developmental process; part of somite development
